GO term: N-terminal peptidyl-methionine acetylation
Species: Mus musculus
Database: Gene Ontology annotations
Description: The acetylation of the N-terminal methionine of proteins to form the derivative N-acetyl-L-methionine.
Identifier: GO:0017196
Parent terms: is a N-terminal protein amino acid acetylation; is a peptidyl-methionine modification
Aspect: biological process
Evidence codes: ISO sequence orthology; ISS sequence or structural similarity

Genes annotated directly (1):
- Naa60 (N(alpha)-acetyltransferase 60, NatF catalytic subunit): involved in, ISS; ISO
